# epidermal cell fate specification

Organism: Danio rerio
Source: FishEnrichr library Phenotype GeneRIF Predicted zscore
Set type: genes predicted for the term from their co-expression with genes already linked to it

Genes (93):
- abcc6a (ATP binding cassette subfamily C member 6a)
- plod1a (procollagen-lysine, 2-oxoglutarate 5-dioxygenase 1a)
- ajuba (ajuba LIM protein)
- fgf2 (fibroblast growth factor 2)
- bhlha9 (basic helix-loop-helix family, member a9)
- fzd7b (frizzled class receptor 7b)
- sae1 (SUMO1 activating enzyme subunit 1)
- sp7 (Sp7 transcription factor)
- bms1 (BMS1 ribosome biogenesis factor)
- prdm1a (PR domain containing 1a, with ZNF domain)
- vwa2 (von Willebrand factor A domain containing 2)
- ryk (receptor like tyrosine kinase)
- angptl2b (angiopoietin like 2b)
- kremen1 (kringle containing transmembrane protein 1)
- smo (smoothened, frizzled class receptor)
- ackr3b (atypical chemokine receptor 3b)
- gli2a (GLI family zinc finger 2a)
- wls (Wnt ligand secretion mediator)
- id1 (inhibitor of DNA binding 1, HLH protein)
- creb3l2 (cAMP responsive element binding protein 3 like 2)
- lamb1a (laminin subunit beta 1a)
- col4a6 (collagen, type IV, alpha 6)
- mmp11a (matrix metallopeptidase 11a)
- vap (vascular associated protein)
- etv4 (ETS variant transcription factor 4)
- cd2ap (CD2 associated protein)
- col18a1a (collagen type XVIII alpha 1 chain a)
- thbs4b (thrombospondin 4b)
- tp63 (tumor protein p63)
- aqp3a (aquaporin 3a)
- ybx1 (Y box binding protein 1)
- egfl6 (EGF like domain multiple 6)
- cfl1l (cofilin 1 (non-muscle), like)
- pax9 (paired box 9)
- jupa (junction plakoglobin a)
- cyp26a1 (cytochrome P450 family 26 subfamily A member 1)
- hes1 (hes family bHLH transcription factor 1)
- wnt5b (wingless-type MMTV integration site family, member 5b)
- fbln1 (fibulin 1)
- col1a1b (collagen, type I, alpha 1b)
- itga8 (integrin subunit alpha 8)
- prdm5 (PR domain containing 5)
- pak2a (p21 protein (Cdc42/Rac)-activated kinase 2a)
- sparc (secreted protein, acidic, cysteine-rich (osteonectin))
- yap1 (Yes1 associated transcriptional regulator)
- col4a5 (collagen type IV alpha 5 chain)
- dlx3b (distal-less homeobox 3b)
- col10a1a (collagen, type X, alpha 1a)
- bmp2a (bone morphogenetic protein 2a)
- dlx5a (distal-less homeobox 5a)
- cdon (cell adhesion associated, oncogene regulated)
- fgfr2 (fibroblast growth factor receptor 2)
- snai1a (snail family zinc finger 1a)
- dkc1 (dyskerin pseudouridine synthase 1)
- itgav (integrin subunit alpha V)
- fgfr1a (fibroblast growth factor receptor 1a)
- fras1 (Fraser extracellular matrix complex subunit 1)
- mmp2 (matrix metallopeptidase 2)
- nog1 (noggin 1)
- tfap2c (transcription factor AP-2 gamma (activating enhancer binding protein 2 gamma))
- fgfrl1b (fibroblast growth factor receptor like 1b)
- mmp14b (matrix metallopeptidase 14b (membrane-inserted))
- prickle1b (prickle homolog 1b)
- sp9 (sp9 transcription factor)
- arf1 (ARF GTPase 1)
- ism1 (isthmin 1)
- serpinh1b (serpin peptidase inhibitor, clade H (heat shock protein 47), member 1b)
- adgrg6 (adhesion G protein-coupled receptor G6)
- col12a1b (collagen, type XII, alpha 1b)
- tfap2a (transcription factor AP-2 alpha)
- disp1 (dispatched RND transporter family member 1)
- loxa (lysyl oxidase a)
- ifitm5 (interferon induced transmembrane protein 5)
- sox5 (SRY-box transcription factor 5)
- col1a1a (collagen, type I, alpha 1a)
- fzd2 (frizzled class receptor 2)
- hmcn2 (hemicentin 2)
- klf6a (KLF transcription factor 6a)
- net1 (neuroepithelial cell transforming 1)
- and2 (actinodin2)
- bmp2b (bone morphogenetic protein 2b)
- sfrp1a (secreted frizzled-related protein 1a)
- lum (lumican)
- snu13b (SNU13 homolog, small nuclear ribonucleoprotein b (U4/U6.U5))
- mmp14a (matrix metallopeptidase 14a (membrane-inserted))
- fgf10a (fibroblast growth factor 10a)
- fbl (fibrillarin rRNA 2'-O-methyltransferase)
- frem2a (FRAS1 related extracellular matrix 2a)
- arf5 (ADP-ribosylation factor 5)
- twist3 (twist3)
- and1 (actinodin1)
- crabp2b (cellular retinoic acid binding protein 2, b)
- gpc4 (glypican 4)
